RLF2
Saccharomyces cerevisiae, Enrichr library PPI Hub Proteins

Set type: proteins that physically interact with the named protein or belong to its complex
Resource: http://amp.pharm.mssm.edu/X2K

Genes (148):
TOF2, SNF7, NHP10, ARP4, IES5, RFM1, ORC4, TBF1, SSB1, MCM5, SWI3, CSM1, ORC5, PDR1, TAF3, HIR3, RAD52, MSH6, TAF6, CKA2, MSI1, HIR2, MCM4, SWI1, CHD1,
CAC2, YAP1, HPC2, INO80, HSP42, YCS4, PSA1, IES3, ORC1, RTT106, RSC1, RSC6, MIP1, PDC2, TOA2, IES1, SSL2, HHO1, RSC58, SNF12, SSE1, IOC3, ORC2, KAP95, RSC9,
ASF1, EAF5, ARP8, IES4, YTA7, BDP1, SAR1, ARP5, TAF5, TFB4, EAF3, BDF1, HIR1, RSC4, HTB2, PDB1, TAF4, ISW2, MSH2, TFB1, SFH1, HAT2, IOC2, MEC3, HAT1,
SWP82, SPT20, YAF9, ARP9, SNF2, TFC4, MCM3, SGF29, SUA7, TFC8, TAF10, TRA1, ISW1, BIS1, TFC7, POL30, SWC5, NPL6, BRN1, RSC30, MCM2, SSA1, ORC6, BRF1, ARF1,
IST1, TFC6, ARP7, RLF2, SRP1, MSH3, NET1, SPT16, SAS4, HHT1, HTA2, ADH1, RSC2, RVB2, SAS2, HTZ1, MOT1, TRI1, SIR2, RSC3, YCG1, TAF14, SUM1, SSA2, RVB1,
TAF12, SPT15, HHF1, SAS5, STH1, RTT102, RSC8, PFD1, FOB1, DPB4, ORC3, SGF73, RAP1, MCM6, ITC1, DID4, TAF9, DIG1, RCO1, SNF5, CDC14, MCM7, ESC8
